Organism: Mus musculus
Source: TFLink, small- and large-scale evidence

Targets (1):
Cdkn1a

Transcription factor: Brca2 (breast cancer 2, early onset)
